# ceramide binding

Organism: Drosophila melanogaster
Source: Gene Ontology annotations
Aspect: molecular function
Evidence codes: IDA direct assay

Binding to a ceramide, a class of lipids composed of sphingosine linked to a fatty acid. Ceramides are a major component of cell membranes.

Genes annotated directly (1):
- cert (ceramide transfer protein): enables, IDA PMID:17592126

Further genes annotated to more specific terms (2):
CG6299, CG30392

Identifier: GO:0097001
Parent terms: is a sphingolipid binding
Child terms with annotated genes: ceramide 1-phosphate binding (2)
